Organism: Homo sapiens
Source: Enrichr library HuBMAP ASCTplusB augmented 2022
Set type: marker genes of a cell type
Resource: https://hubmapconsortium.github.io/ccf-asct-reporter/

Genes (102):
RP11-274E6.1 RP11-285M22.2 RP11-274E7.1 RP11-291C6.1 RP11-293G6__B.8 RP11-294C11.1 RP11-290L7.5 RP11-289I10.3 RP11-281O15.2 RP11-270L13.1 RP11-293A21.2 RP11-289I10.2 RP11-274B21.3 RP11-288D15.1 RP11-290L1.4 RP11-272L13.4 RP11-28B23.1 RP11-284L19.1 RP11-288G3.4 RP11-285A15.1 RP11-290P14.2 RP11-290L1.6 RP11-271C24.3 RP11-292B8.2 RP11-294C11.11
RP11-272J7.6 RP11-270C12.3 RP11-294C11.10 RP11-292K15.1 RP11-291O7.1 RP11-272L13.2 RP11-290H9.2 RP11-281O15.5 RP11-282M16.1 RP11-287J9.1 RP11-288C17.1 RP11-287F9.1 RP11-272G22.2 RP11-270F18.2 RP11-274B21.12 RP11-290O12.1 RP11-274J15.2 RP11-271K11.5 RP11-281H11.2 RP11-293B7.1 RP11-292I17.1 RP11-281J9.1 RP11-270M14.1 RP11-288G3.3 RP11-270B14.1
RP11-272G22.1 RP11-273P3.1 RP11-286H14.4 RP11-274B21.1 RP11-274B21.2 RP11-291L19.1 RP11-284B18.3 RP11-282M24.1 RP11-286B5.1 COL6A1 RP11-272M24.2 RP11-288E14.2 RP11-281B1.2 RP11-293B20.2 RP11-290L7.3 RP11-271K11.6 RP11-287D1.3 RP11-274B18.3 RP11-283C24.2 RP11-28O3.1 RP11-290D2.5 RP11-289E15.1 RP11-289A15.1 RP11-272P10.3 RP11-291L22.9
RP11-290I21.2 RP11-274B21.5 RP11-284H12.1 RP11-274B21.4 RP11-290L1.7 COL6A2 RP11-289K10.1 RP11-271K11.1 RP11-286H14.2 RP11-291H24.1 RP11-288H12.3 RP11-288K12.1 RP11-286N22.8 RP11-272G22.3 RP11-293F5.8 RP11-281P11.1 RP11-286H14.1 RP11-281O15.7 RP11-292K15.2 RP11-293K19.1 RP11-293D9.2 RP11-274B21.13 RP11-274E7.2 RP11-288C17.3 RP11-293I14.2
RP11-294C11.3 RP11-28P17.3

Set: fibroblast - Large Intestine
